Gene set: DG(16:1n7/0:0/16:1n7)
Species: Homo sapiens
Database: Harmonizome dataset HMDB Metabolites of Enzymes
Link: http://www.hmdb.ca/metabolites/HMDB56156
Set type: metabolite
Association: protein-metabolite associations by manual literature curation
Measurement: association by literature curation

Genes (108):
- AGK (acylglycerol kinase)
- AKAP13 (A-kinase anchoring protein 13)
- ARAF (A-Raf proto-oncogene, serine/threonine kinase)
- ARHGAP29 (Rho GTPase activating protein 29)
- ARHGAP45 (Rho GTPase activating protein 45)
- ARHGEF2 (Rho/Rac guanine nucleotide exchange factor 2)
- ARHGEF28 (Rho guanine nucleotide exchange factor 28)
- AWAT1 (acyl-CoA wax alcohol acyltransferase 1)
- AWAT2 (acyl-CoA wax alcohol acyltransferase 2)
- BRAF (B-Raf proto-oncogene, serine/threonine kinase)
- CDC42BPA (CDC42 binding protein kinase alpha)
- CDC42BPB (CDC42 binding protein kinase beta)
- CDC42BPG (CDC42 binding protein kinase gamma)
- CDIPT (CDP-diacylglycerol--inositol 3-phosphatidyltransferase)
- CDS1 (CDP-diacylglycerol synthase 1)
- CDS2 (CDP-diacylglycerol synthase 2)
- CEL (carboxyl ester lipase)
- CHPT1 (choline phosphotransferase 1)
- CIT (citron rho-interacting serine/threonine kinase)
- DAGLA (diacylglycerol lipase alpha)
- DAGLB (diacylglycerol lipase beta)
- DEF8 (differentially expressed in FDCP 8 homolog)
- DGAT1 (diacylglycerol O-acyltransferase 1)
- DGAT2 (diacylglycerol O-acyltransferase 2)
- DGAT2L6 (diacylglycerol O-acyltransferase 2 like 6)
- DGKA (diacylglycerol kinase alpha)
- DGKB (diacylglycerol kinase beta)
- DGKD (diacylglycerol kinase delta)
- DGKE (diacylglycerol kinase epsilon)
- DGKG (diacylglycerol kinase gamma)
- DGKH (diacylglycerol kinase eta)
- DGKI (diacylglycerol kinase iota)
- DGKK (diacylglycerol kinase kappa)
- DGKQ (diacylglycerol kinase theta)
- GAL3ST1 (galactose-3-O-sulfotransferase 1)
- GMIP (GEM interacting protein)
- KSR1 (kinase suppressor of ras 1)
- KSR2 (kinase suppressor of ras 2)
- LIPC (lipase C, hepatic type)
- LIPE (lipase E, hormone sensitive type)
- LIPF (lipase F, gastric type)
- LIPG (lipase G, endothelial type)
- LPL (lipoprotein lipase)
- MOGAT1 (monoacylglycerol O-acyltransferase 1)
- MOGAT2 (monoacylglycerol O-acyltransferase 2)
- MOGAT3 (monoacylglycerol O-acyltransferase 3)
- MYO9B (myosin IXB)
- PCYT1A (phosphate cytidylyltransferase 1A, choline)
- PGS1 (phosphatidylglycerophosphate synthase 1)
- PITPNM1 (phosphatidylinositol transfer protein membrane associated 1)
- PLCB1 (phospholipase C beta 1)
- PLCB2 (phospholipase C beta 2)
- PLCB3 (phospholipase C beta 3)
- PLCB4 (phospholipase C beta 4)
- PLCD1 (phospholipase C delta 1)
- PLCD3 (phospholipase C delta 3)
- PLCD4 (phospholipase C delta 4)
- PLCE1 (phospholipase C epsilon 1)
- PLCG1 (phospholipase C gamma 1)
- PLCG2 (phospholipase C gamma 2)
- PLCH1 (phospholipase C eta 1)
- PLCH2 (phospholipase C eta 2)
- PLCZ1 (phospholipase C zeta 1)
- PLEKHM1 (pleckstrin homology and RUN domain containing M1)
- PLEKHM3 (pleckstrin homology domain containing M3)
- PLPP1 (phospholipid phosphatase 1)
- PLPP2 (phospholipid phosphatase 2)
- PLPP3 (phospholipid phosphatase 3)
- PNLIP (pancreatic lipase)
- PNLIPRP1 (pancreatic lipase related protein 1)
- PNLIPRP2 (pancreatic lipase related protein 2 (gene/pseudogene))
- PNLIPRP3 (pancreatic lipase related protein 3)
- PNPLA2 (patatin like domain 2, triacylglycerol lipase)
- PNPLA3 (patatin like domain 3, 1-acylglycerol-3-phosphate O-acyltransferase)
- PNPLA4 (patatin like domain 4, phospholipase and triacylglycerol lipase)
- PRKCA (protein kinase C alpha)
- PRKCB (protein kinase C beta)
- PRKCD (protein kinase C delta)
- PRKCE (protein kinase C epsilon)
- PRKCG (protein kinase C gamma)
- PRKCH (protein kinase C eta)
- PRKCI (protein kinase C iota)
- PRKCQ (protein kinase C theta)
- PRKCZ (protein kinase C zeta)
- PRKD1 (protein kinase D1)
- PRKD2 (protein kinase D2)
- PRKD3 (protein kinase D3)
- RAF1 (Raf-1 proto-oncogene, serine/threonine kinase)
- RAPGEF2 (Rap guanine nucleotide exchange factor 2)
- RASGRP1 (RAS guanyl releasing protein 1)
- RASGRP2 (RAS guanyl releasing protein 2)
- RASGRP4 (RAS guanyl releasing protein 4)
- RASSF1 (Ras association domain family member 1)
- ROCK1 (Rho associated coiled-coil containing protein kinase 1)
- ROCK2 (Rho associated coiled-coil containing protein kinase 2)
- SGMS1 (sphingomyelin synthase 1)
- SGMS2 (sphingomyelin synthase 2)
- SLC27A1 (solute carrier family 27 member 1)
- STAC3 (SH3 and cysteine rich domain 3)
- TNS2 (tensin 2)
- TRPC3 (transient receptor potential cation channel subfamily C member 3)
- TRPC6 (transient receptor potential cation channel subfamily C member 6)
- TRPC7 (transient receptor potential cation channel subfamily C member 7)
- UNC13A (unc-13 homolog A)
- UNC13B (unc-13 homolog B)
- UNC13C (unc-13 homolog C)
- VAV2 (vav guanine nucleotide exchange factor 2)
- VAV3 (vav guanine nucleotide exchange factor 3)
